MP:0009419 skeletal muscle fibrosis
Mus musculus, Enrichr library MGI Mammalian Phenotype 2017

Set type: genes associated with a phenotype

Genes (9):
Barx2, Cebpb, Cryab, Ifng, Lmna, Mmp14, Myf5, Pax7, Zfp106
